Organism: Homo sapiens
Source: miEAA, NPInter mature

microRNAs (5):
- hsa-miR-376c-3p
- hsa-miR-135b-5p
- hsa-miR-613
- hsa-miR-3666
- hsa-miR-221-3p

microRNA set: NONHSAG005589
